Mental retardation X-linked nonspecific
Homo sapiens, Enrichr library Rare Diseases GeneRIF ARCHS4 Predictions

Set type: genes associated with a disease
Resource: https://www.ncbi.nlm.nih.gov/gene/about-generif

Genes (200):
ABCC9, ABI2, ACBD7, ACSL6, ADAMTSL3, AGO3, AKAP6, ANK2, ANKS1B, AP002962.1, AP1M1, AP4S1, APLP1, ARHGEF9, ARNT2, ASB3, ASPA, ASTN2, ATCAY, B3GAT1, BRSK2, BSN, C4orf36, CA5A, CACNA1A,
CACNB4, CAMTA1, CCDC122, CCDC169, CCDC30, CCDC88A, CDKL5, CELF3, CELF4, CELF5, CFAP69, CHST12, CLASP2, CLN5, CNKSR3, CTNNA2, CTNND2, CYSLTR1, DCLK1, DISP2, DNAL1, DPP6, EFR3B, ELAVL3, ELAVL4,
ENO2, FAM221A, FAM228B, FAM241A, FGF13, FRK, FRRS1L, FSIP2, FTO, FZD3, GAP43, GJC1, GNAO1, GNRHR2, GPM6A, GPR137C, GPR155, GRIA2, HCAR1, HECW1, HERC2P5, HERC2P8, HNRNPA1P54, HOOK3, HTN1,
INTU, KALRN, KCNA1, KCNV1, KIAA1328, KIF1B, KIF21A, KIF3A, KPNA5, L2HGDH, LINC02210, LSAMP, MAGI2, MAP1B, MAP2, MAPK8IP2, MAPT, MAST1, MCF2L2, MGAT4C, MIPOL1, MORC4, MPV17L, MYEF2, MYT1L,
NCAM1, NEDD4, NEK5, NMNAT2, NOPCHAP1, NOVA1, NRXN1, NSG2, NTRK3, ODF2L, OLA1P3, OPA3, ORC4, ORC6, PAK3, PCDHA4, PCLO, PGAP1, PGBD4, PGM2L1, PHACTR3, PLEKHA5, PNMA2, PNMA8A, PPP2R2B,
PRRT2, PXYLP1, RILPL1, RIMS3, RNFT2, RP11-307A17.2, RP11-382A20.3, RP3-403A15.5, RP5-1000K24.2, RPAP2, RPS6KA5, RTN1, RUFY3, SAG, SBF2, SCD5, SCN2A, SCN3B, SEPTIN3, SEZ6L2, SFT2D2, SHISA9, SLC35E3, SLC4A8, SLC9A4,
SLCO1A2, SLITRK5, SMAD2, SNAP91, SOX11, SPINK9, SRCIN1, SRGAP3, SRRM4, ST8SIA5, STMN2, STOX2, STXBP1, SYT1, SYT11, TBC1D8B, TLCD3B, TMEM212, TMEM45A, TMOD2, TSPAN10, TTC3, TTC7B, TTLL7, UNC80,
USP8, VPS53, WDPCP, WTIP, XKR4, YIPF4, ZBTB20, ZBTB8A, ZBTB8B, ZC3H11D, ZNF26, ZNF292, ZNF37BP, ZNF382, ZNF431, ZNF445, ZNF471, ZNF506, ZNF519, ZNF583, ZNF70, ZNF791, ZNF793, ZNF8, ZNF891
